Organism: Homo sapiens
Source: Enrichr library Orphanet Augmented 2021
Set type: genes associated with a disease
Resource: http://www.orphadata.org/

Genes (102):
- GBA3 (glucosylceramidase beta 3 (gene/pseudogene))
- PNLIPRP2 (pancreatic lipase related protein 2 (gene/pseudogene))
- HMGCS2 (3-hydroxy-3-methylglutaryl-CoA synthase 2)
- DDC (dopa decarboxylase)
- APOBEC1 (apolipoprotein B mRNA editing enzyme catalytic subunit 1)
- GUCA2A (guanylate cyclase activator 2A)
- NR1I2 (nuclear receptor subfamily 1 group I member 2)
- SLC13A2 (solute carrier family 13 member 2)
- SLC2A2 (solute carrier family 2 member 2)
- DEFA6 (defensin alpha 6)
- RNF186 (ring finger protein 186)
- TINAG (tubulointerstitial nephritis antigen)
- ISX (intestine specific homeobox)
- OTC (ornithine transcarbamylase)
- ALPI (alkaline phosphatase, intestinal)
- SPINK4 (serine peptidase inhibitor Kazal type 4)
- CDX1 (caudal type homeobox 1)
- USH1C (USH1 protein network component harmonin)
- REG4 (regenerating family member 4)
- CEACAM20 (CEA cell adhesion molecule 20)
- NR1H4 (nuclear receptor subfamily 1 group H member 4)
- VIL1 (villin 1)
- SLC17A4 (solute carrier family 17 member 4)
- FABP1 (fatty acid binding protein 1)
- CYP3A4 (cytochrome P450 family 3 subfamily A member 4)
- DEFA5 (defensin alpha 5)
- SMIM24 (small integral membrane protein 24)
- CDHR5 (cadherin related family member 5)
- NR0B2 (nuclear receptor subfamily 0 group B member 2)
- HEPACAM2 (HEPACAM family member 2)
- CLTRN (collectrin, amino acid transport regulator)
- SLC26A3 (solute carrier family 26 member 3)
- PLA2G12B (phospholipase A2 group XIIB)
- ACE2 (angiotensin converting enzyme 2)
- APOC3 (apolipoprotein C3)
- ENPP7 (ectonucleotide pyrophosphatase/phosphodiesterase 7)
- IHH (Indian hedgehog signaling molecule)
- PKLR (pyruvate kinase L/R)
- TMEM82 (transmembrane protein 82)
- UGT2A3 (UDP glucuronosyltransferase family 2 member A3)
- MYO1A (myosin IA)
- SI (sucrase-isomaltase)
- MEP1B (meprin A subunit beta)
- TUBAL3 (tubulin alpha like 3)
- NHERF4 (NHERF family PDZ scaffold protein 4)
- DPEP1 (dipeptidase 1)
- ANKS4B (ankyrin repeat and sterile alpha motif domain containing 4B)
- CEACAM18 (CEA cell adhesion molecule 18)
- TRIM10 (tripartite motif containing 10)
- SLC6A19 (solute carrier family 6 member 19)
- CDH17 (cadherin 17)
- ALDOB (aldolase, fructose-bisphosphate B)
- CTSE (cathepsin E)
- HNF1A (HNF1 homeobox A)
- MOGAT2 (monoacylglycerol O-acyltransferase 2)
- TRIM40 (tripartite motif containing 40)
- CREB3L3 (cAMP responsive element binding protein 3 like 3)
- MUC13 (mucin 13, cell surface associated)
- TRIM15 (tripartite motif containing 15)
- REG1B (regenerating family member 1 beta)
- BNIP5 (BCL2 interacting protein 5)
- AOC1 (amine oxidase copper containing 1)
- ZG16 (zymogen granule protein 16)
- RETNLB (resistin like beta)
- LGALS4 (galectin 4)
- BTNL3 (butyrophilin like 3)
- CLRN3 (clarin 3)
- KRT20 (keratin 20)
- A1CF (APOBEC1 complementation factor)
- MEP1A (meprin A subunit alpha)
- OLFM4 (olfactomedin 4)
- ADGRG7 (adhesion G protein-coupled receptor G7)
- RBP2 (retinol binding protein 2)
- SLC6A18 (solute carrier family 6 member 18)
- PBLD (phenazine biosynthesis like protein domain containing)
- TMIGD1 (transmembrane and immunoglobulin domain containing 1)
- GATA5 (GATA binding protein 5)
- REG1A (regenerating family member 1 alpha)
- URAD (ureidoimidazoline (2-oxo-4-hydroxy-4-carboxy-5-) decarboxylase)
- EPS8L3 (EPS8 signaling adaptor L3)
- PHGR1 (proline, histidine and glycine rich 1)
- APOA4 (apolipoprotein A4)
- PRAP1 (proline rich acidic protein 1)
- CYP4F2 (cytochrome P450 family 4 subfamily F member 2)
- AC009014
- SLC39A5 (solute carrier family 39 member 5)
- GCG (glucagon)
- C3orf85 (chromosome 3 open reading frame 85)
- HNF4A (hepatocyte nuclear factor 4 alpha)
- GUCA2B (guanylate cyclase activator 2B)
- SPINK1 (serine peptidase inhibitor Kazal type 1)
- REG3A (regenerating family member 3 alpha)
- GLOD5 (glyoxalase domain containing 5)
- SLC28A1 (solute carrier family 28 member 1)
- MUC17 (mucin 17, cell surface associated)
- PCK1 (phosphoenolpyruvate carboxykinase 1)
- PPP1R14D (protein phosphatase 1 regulatory inhibitor subunit 14D)
- TM4SF5 (transmembrane 4 L six family member 5)
- CLCA1 (chloride channel accessory 1)
- UGT2B7 (UDP glucuronosyltransferase family 2 member B7)
- ITLN1 (intelectin 1)
- CDHR2 (cadherin related family member 2)

Gene list: Hartnup disease ORPHA:2116
